Medullary cystic kidney disease
Homo sapiens, Enrichr library Rare Diseases GeneRIF ARCHS4 Predictions

Set type: genes associated with a disease
Resource: https://www.ncbi.nlm.nih.gov/gene/about-generif

Genes (200):
LTBP3 NDST1 TMEM72 PALLD NIBAN2 SPEM2 ZMYND15 GNS MST1L NTN4 ABCA6 ARHGAP10 FSTL1 DENND2B SLC22A2 C7 MARCHF10 SLC22A6 HEG1 SLC12A3 MUC20 LTBP2 PAX2 CDC42BPB SH3PXD2A
AQP2 IL1R1 FBLN5 PGM5 MYO1E SLC12A4 SLC60A1 DRAM1 SNX33 TBATA WDR72 PTGER3 DAB2 PAX8 COL3A1 COBLL1 SLC34A1 H6PD SLIT3 KANK2 TESK1 EMILIN1 FBLN2 ADCY6 DDR2
ARHGAP31 ODF1 BMP1 KCNJ1 CCDC80 MIOX PARVA PODN ACSBG2 COL16A1 EPHX1 KL MYH7B EPS8 RAB11FIP5 EGF UMOD SGMS2 ADAMTS2 CD59 TIMP2 MXRA8 MXRA7 CLCN5 FHAD1
UBQLN3 TNS2 ZAN KIF1C TRIP10 P4HA2 SCNN1A SLC39A13 NFIC SLC12A1 TEX44 PKHD1 MYL9 ADGRA2 MYO1C SLC22A12 LAMA4 LRRC32 PLXNB2 AQP1 ARHGEF12 NUPR1 FNDC3B TNXB SORBS3
CLMN CELSR1 LAMP1 NID1 KCNJ16 ACACB ACTL7B MMP14 C10orf62 ZBTB47 PLA2R1 ITPRIPL2 LELP1 PDGFRB COL5A1 EFEMP2 CUEDC1 TMTC1 CYS1 PDXK DNAJB8 FBN1 LRP1 NPHS2 COL12A1
CLIC6 MYOF GPX3 EHD2 SIK2 CRIM1 FZD4 CLCNKB MYLK PTPRM PHLDB1 KIFC3 IGFBP7 FKBP9 PRRX1 PTK7 LMNTD2 PGK2 CD151 LMO7 TSSK2 PXDC1 GSN SLC22A8 COL6A2
B4GALT1 COL6A1 CTNND1 ARHGEF17 RBMS2 PTH1R LAMC1 SASH1 CLCNKA CHST3 ZHX3 EVC PTPN21 RPS6KA2 CLCF1 LAMB1 CCDC187 EPAS1 CDH16 TEAD1 DEFB1 TNS3 BOD1L2 UBL4B HNF1B
RGS22 SMCP HDLBP KANK1 COL6A3 PDE4DIP ACKR5 CNOT12 SPSB1 TNS1 NFE2L1 MRC2 TBC1D8 C1R SAMD4A LMCD1 ANXA4 VWA3B CD81 JCAD TCP11 LAMB2 SPATA18 PFKFB3 NAT8
